Set: protein maturation
Species: Homo sapiens
Database: Harmonizome dataset GO Biological Process Annotations 2025
Description: Any process leading to the attainment of the full functional capacity of a protein. (Gene Ontology, GO_0051604)
Link: http://amigo.geneontology.org/amigo/term/GO:0051604
Set type: biological process
Association: gene-biological process associations from curated gene annotations
Measurement: association by literature curation

Genes (159):
METAP2, XPNPEP3, AASDHPPT, ISCA2, APH1B, CIAO2B, KLK12, GCSH, ADAMTS3, TSPAN14, ASPRV1, KLK8, ZNG1E, DUOXA2, EEF1AKMT4-ECE2, CALR, IKBKB, PRSS58, CASP1, CMA1, ZMPSTE24, CASP8, GALNT2, MMP16, DNAJB11,
CASP3, GZMA, UBAC1, F12, ADAM17, MMS19, ECE1, KLK5, AURKAIP1, CPNE1, CCS, ADAM10, CPZ, TASP1, PCSK4, GZMM, TESC, PSENEN, ECEL1, TLL1, APH1A, KLK13, LIPT2, FNTA, AEBP1,
DOHH, CASP9, PHEX, ISCA1, KEL, UFSP1, GZMH, ADAMTS13, PIGS, LONP2, GZMB, GLRX5, DHPS, MBTPS1, CASP2, KLK9, PRPH2, SDE2, TSPAN33, PGAP1, PIGK, KLK4, PTCH1, CIAO2A, KLK14,
CPM, PIGU, DDI2, TLL2, BMP1, PARL, SRGN, ADAM9, MMEL1, FKBP1B, AFG3L2, PCSK7, CASP7, ACTMAP, ATG4A, NDUFAB1, KLK10, BACE1, PRSS57, KLK11, PIKFYVE, FURIN, MMP12, LMF1, NNAT,
LGMN, TMPRSS4, HSPD1, NAA20, CTSS, CISD1, CISD3, AANAT, KLK6, NAA11, NAA15, PITRM1, TYSND1, F7, PSEN2, LMF2, NAA60, CTSG, HOMER2, MMP14, CIAO1, CPE, F3, NAA50, NLRP3,
KLK15, CHCHD4, PRSS37, PIGT, YAE1, TSPAN15, ATG4D, GZMK, LTO1, MBTPS2, NAA10, FKBP1A, OGT, ATG4B, PCSK6, ATG4C, BACE2, RNF123, GPAA1, ADAM19, PSEN1, METAP1, CLN3, NFU1, AZU1,
TSPAN5, CASP4, NCSTN, NAA16, PCSK5, CASP5, RAP1GDS1, BOLA3, TMEM260
